naglu
Homo sapiens, Harmonizome dataset GeneRIF Biological Term Annotations

N-acetylglucosaminidase, alpha. This gene encodes an enzyme that degrades heparan sulfate by hydrolysis of terminal N-acetyl-D-glucosamine residues in N-acetyl-alpha-D-glucosaminides. Defects in this gene are the cause of mucopolysaccharidosis type IIIB (MPS-IIIB), also known as Sanfilippo syndrome B. This disease is characterized by the lysosomal accumulation and urinary excretion of heparan sulfate. [provided by RefSeq, Jul 2008] (NCBI Entrez Gene Database, 4669)

Set type: biological term
Association: gene-biological term associations from literature-supported statements describing functions of genes
Measurement: association by literature curation

Genes (2):
SGSH NAGLU
